Set: eicosanoid
Species: Homo sapiens
Database: Harmonizome dataset GeneRIF Biological Term Annotations
Set type: biological term
Association: gene-biological term associations from literature-supported statements describing functions of genes
Measurement: association by literature curation

Genes (10):
ALOX5, BTK, CERK, CFTR, CYSLTR2, NR4A2, PLA2G10, PLA2G4A, PNPLA8, PTGS2
